abnormal clitoris morphology
Mus musculus (genes given as human orthologs), Harmonizome dataset MPO Gene-Phenotype Associations

any structural anomaly of the small, erectile body located at the anterior end of the vulva (Mammalian Phenotype Ontology, MP_0003127)

Link: http://www.informatics.jax.org/searches/Phat.cgi?id=MP:0003127
Set type: phenotype
Association: gene-phenotype associations from phenotyping studies of knockout mice
Measurement: association by various assays depending on phenotype

Genes (8):
CHD7, TBX3, GATA5, EFNB2, TP63, FSHR, INHBA, CYP19A1
